GO term: mRNA transport
Species: Dictyostelium discoideum
Database: Gene Ontology annotations
Description: The directed movement of mRNA, messenger ribonucleic acid, into, out of or within a cell, or between cells, by means of some agent such as a transporter or pore.
Identifier: GO:0051028
Parent terms: is a RNA transport
Child terms with annotated genes: mRNA export from nucleus (34)
Aspect: biological process
Evidence codes: IBA biological aspect of ancestor; IEA electronic annotation

Genes annotated directly (3):
- DDB_G0276109 (hypothetical protein): involved in, IEA
- DDB_G0277383 (hypothetical protein): involved in, IBA
- slbp (histone RNA hairpin-binding protein): involved in, IBA

Further genes annotated to more specific terms (34):
DDB_G0284241, nup133, DDB_G0279367, ranB, helC, DDB_G0285363, DDB_G0293878, DDB_G0267642, nup93, ncbp2, DDB_G0279039, DDB_G0274789, DDB_G0289573, DDB_G0279663, DDB_G0274327, thoc1, ncbp1, DDB_G0276031, thoc6, ranA, DDB_G0288073, nup85, DDB_G0278851, thoc7, prmt1,
DDB_G0287633, DDB_G0267918, DDB_G0293534, DDB_G0288355, rae1, nup107, thoc2, DDB_G0269502, DDB_G0285361
